MP_DECREASED_AMINO_ACID_BETAINE_LEVEL
Mus musculus, MSigDB 2026.2.Mm, Mammalian Phenotype Ontology

less than the normal amount of the amino acid-derived zwitterion in which the ammonium nitrogen carries methyl substituents and bears no hydrogen atoms

Exact source: MP:0021134

Members (10):
Adck2, Acads, Lmna, Chdh, Slc25a45, Cltrn, Slc22a5, Acad8, Hadha, Slc25a32
